regulation of chemokine secretion
Homo sapiens, Harmonizome dataset GO Biological Process Annotations

Any process that modulates the rate, frequency or extent of chemokine secretion, the regulated release of chemokines from a cell. (Gene Ontology, GO_0090196)

Link: http://amigo.geneontology.org/amigo/term/GO:0090196
Set type: biological process
Association: gene-biological process associations from curated gene annotations
Measurement: association by literature curation

Genes (9):
ALOX15B C5 CHIA CSF1R F2RL1 IL33 IL33R IL4R PYCARD
